Organism: Escherichia coli K-12
Source: Gene Ontology annotations
Aspect: molecular function
Evidence codes: EXP inferred from experiment; IEA electronic annotation; NAS non-traceable author statement

Genes annotated directly (2):
- potG: enables, EXP PMID:23719730; IEA
- potA (spermidine preferential ABC transporter ATP binding subunit): enables, IEA

Complexes and other annotated entities (2):
- Putrescine ABC transporter complex: enables, NAS PMID:11421274
- Spermidine ABC transporter complex: enables, NAS PMID:11421274

GO term: ABC-type putrescine transporter activity
Catalysis of the reaction: putrescine(out) + ATP + H2O = putrescine(in) + ADP + phosphate + H+.
Identifier: GO:0015594
Parent terms: is a ABC-type polyamine transporter activity; is a putrescine transmembrane transporter activity
